nuclear-transcribed mRNA catabolic process, exonucleolytic (GO:0000291)
Caenorhabditis elegans, WormEnrichr library Coexpression Predicted GO Biological Process 2018

Set type: genes predicted for the term from their co-expression with genes already linked to it

Genes (53):
- apc-11 (Anaphase-promoting complex subunit 11)
- ari-1.4 (Ariadne domain-containing protein;RBR-type E3 ubiquitin transferase)
- blos-4 (Biogenesis of lysosome-related organelles complex 1 subunit 4)
- bub-3 (Mitotic checkpoint protein bub-3)
- bud-31 (Protein BUD31 homolog)
- ccnk-1 (Cyclin-like domain-containing protein)
- cdd-2 (Cytidine deaminase)
- cdk-1 (Cyclin-dependent kinase 1)
- cdk-7 (Cyclin-dependent kinase 7)
- cyn-10 (Peptidyl-prolyl cis-trans isomerase 10)
- cyn-12 (Peptidyl-prolyl cis-trans isomerase)
- dscc-1 (Sister chromatid cohesion protein DCC1)
- F56F11.4 (AAA+ ATPase domain-containing protein)
- fndc-1 (FUN14 domain-containing protein fndc-1)
- gfl-1 (YEATS domain-containing protein)
- gtf-2H2C (General transcription factor IIH subunit 2)
- gut-2 (U6 snRNA-associated Sm-like protein LSm2)
- hel-1 (Spliceosome RNA helicase DDX39B homolog)
- isy-1 (Protein isy-1)
- kbp-2 (Mediator of RNA polymerase II transcription subunit 21)
- lin-53 (putative histone-binding protein lin-53)
- lin-54 (CRC domain-containing protein;Protein lin-54)
- lsm-1 (U6 snRNA-associated Sm-like protein LSm1)
- mdt-20 (Mediator of RNA polymerase II transcription subunit 20)
- mdt-8 (Mediator of RNA polymerase II transcription subunit 8)
- mis-12 (uncharacterized protein)
- mrg-1 (Mortality factor related protein 1)
- npp-18 (Nucleoporin SEH1)
- pbs-7 (Proteasome subunit beta)
- pcn-1 (Proliferating cell nuclear antigen)
- pen-2 (Gamma-secretase subunit pen-2)
- pmlr-1 (FHA domain-containing protein)
- psf-1 (putative DNA replication complex GINS protein PSF1)
- psmd-9 (putative 26S proteasome non-ATPase regulatory subunit 9)
- rad-51 (DNA repair protein RAD51 homolog)
- ran-1 (GTP-binding nuclear protein ran-1)
- repo-1 (Splicing factor 3A subunit 2)
- rfc-3 (Replication factor C subunit 3)
- rnh-2 (Ribonuclease H2 subunit A)
- rnp-4 (RNA-binding protein rnp-4)
- rpa-2 (Replication protein A C-terminal domain-containing protein)
- rpb-9 (DNA-directed RNA polymerase II subunit rpb-9)
- rsp-6 (putative splicing factor, arginine/serine-rich 6)
- sftb-6 (Splicing factor 3B subunit 6-like protein)
- snrp-3 (U1 small nuclear ribonucleoprotein C)
- ssup-72 (RNA polymerase II subunit A C-terminal domain phosphatase ssup-72)
- sut-6 (FHA domain-containing protein)
- taf-13 (Transcription initiation factor TFIID subunit 13)
- tbp-1 (TATA-box-binding protein)
- ubc-16 (Ubiquitin-conjugating enzyme E2 W)
- ubc-9 (SUMO-conjugating enzyme UBC9)
- ung-1 (Uracil-DNA glycosylase)
- wdr-5.1 (WD repeat-containing protein wdr-5.1)
